Organism: Schizosaccharomyces pombe
Source: PomBase single-locus phenotype annotations

Genes whose perturbation gives this phenotype (1):
- mud1 (UBA domain protein Mud1): mud1-F330A (amino_acid_mutation, Not assayed or wild type, Other) PMID:16138082

Phenotype: normal mono ubiquitin binding
A molecular function phenotype in which the binding of one protein to a ubiquitin monomer is normal (i.e. indistinguishable from wild type).
Identifier: FYPO:0008060
Parent terms: is a normal protein-protein interaction
